positive regulation of protein ubiquitination (GO:0031398)
Mus musculus, miEAA, GO Annotations indirect mature

microRNAs (135):
mmu-let-7b-5p, mmu-miR-10a-5p, mmu-miR-10b-5p, mmu-miR-1187, mmu-miR-1192, mmu-miR-1195, mmu-miR-1198-5p, mmu-miR-1199-5p, mmu-miR-122-5p, mmu-miR-124-3p, mmu-miR-128-3p, mmu-miR-129-5p, mmu-miR-136-5p, mmu-miR-138-5p, mmu-miR-139-5p, mmu-miR-143-3p, mmu-miR-149-5p, mmu-miR-150-5p, mmu-miR-155-3p, mmu-miR-155-5p, mmu-miR-15a-5p, mmu-miR-17-5p, mmu-miR-181a-5p, mmu-miR-181b-5p, mmu-miR-182-5p,
mmu-miR-185-5p, mmu-miR-1894-3p, mmu-miR-1896, mmu-miR-1897-5p, mmu-miR-1955-3p, mmu-miR-1960, mmu-miR-19b-3p, mmu-miR-203-3p, mmu-miR-205-5p, mmu-miR-21a-5p, mmu-miR-223-3p, mmu-miR-24-3p, mmu-miR-25-3p, mmu-miR-26a-5p, mmu-miR-27a-3p, mmu-miR-27b-3p, mmu-miR-290a-5p, mmu-miR-292a-5p, mmu-miR-297a-5p, mmu-miR-297b-3p, mmu-miR-297b-5p, mmu-miR-297c-5p, mmu-miR-298-5p, mmu-miR-301b-3p, mmu-miR-3059-5p,
mmu-miR-3065-5p, mmu-miR-3082-5p, mmu-miR-3089-5p, mmu-miR-30a-5p, mmu-miR-30b-5p, mmu-miR-30c-5p, mmu-miR-30d-5p, mmu-miR-30e-5p, mmu-miR-3106-5p, mmu-miR-324-3p, mmu-miR-329-3p, mmu-miR-339-5p, mmu-miR-340-5p, mmu-miR-344-3p, mmu-miR-344d-3p, mmu-miR-344e-3p, mmu-miR-3470a, mmu-miR-3470b, mmu-miR-3473a, mmu-miR-3475-3p, mmu-miR-34a-5p, mmu-miR-34b-5p, mmu-miR-3572-3p, mmu-miR-362-3p, mmu-miR-362-5p,
mmu-miR-363-5p, mmu-miR-369-3p, mmu-miR-374b-5p, mmu-miR-374c-5p, mmu-miR-384-3p, mmu-miR-384-5p, mmu-miR-3961, mmu-miR-410-3p, mmu-miR-425-5p, mmu-miR-451a, mmu-miR-466a-3p, mmu-miR-466a-5p, mmu-miR-466b-5p, mmu-miR-466c-5p, mmu-miR-466d-3p, mmu-miR-466d-5p, mmu-miR-466e-3p, mmu-miR-466e-5p, mmu-miR-466f-3p, mmu-miR-466i-3p, mmu-miR-466i-5p, mmu-miR-466k, mmu-miR-466l-5p, mmu-miR-466m-3p, mmu-miR-466n-3p,
mmu-miR-466o-3p, mmu-miR-466o-5p, mmu-miR-466p-5p, mmu-miR-466q, mmu-miR-467f, mmu-miR-467g, mmu-miR-468-3p, mmu-miR-495-3p, mmu-miR-5101, mmu-miR-511-3p, mmu-miR-5114, mmu-miR-5119, mmu-miR-5133, mmu-miR-5135, mmu-miR-541-5p, mmu-miR-546, mmu-miR-665-3p, mmu-miR-669c-3p, mmu-miR-669f-3p, mmu-miR-669m-3p, mmu-miR-673-5p, mmu-miR-679-5p, mmu-miR-6970-3p, mmu-miR-7007-3p, mmu-miR-706,
mmu-miR-709, mmu-miR-713, mmu-miR-759, mmu-miR-7b-5p, mmu-miR-804, mmu-miR-876-5p, mmu-miR-877-3p, mmu-miR-881-3p, mmu-miR-882, mmu-miR-9-5p
